Organism: Mus musculus
Source: miEAA, GO Annotations indirect mature

microRNAs (12):
- mmu-miR-1192
- mmu-miR-155-5p
- mmu-miR-495-3p
- mmu-miR-3112-5p
- mmu-miR-122-5p
- mmu-miR-15a-5p
- mmu-miR-124-3p
- mmu-miR-376b-3p
- mmu-miR-541-5p
- mmu-miR-223-3p
- mmu-miR-5101
- mmu-miR-758-3p

microRNA set: cellular homeostasis (GO:0019725)
